snRNA binding (GO:0017069)
Homo sapiens, miEAA, GO Annotations indirect mature

microRNAs (210):
hsa-let-7a-3p hsa-let-7a-5p hsa-let-7b-3p hsa-let-7b-5p hsa-let-7c-3p hsa-let-7f-1-3p hsa-let-7f-2-3p hsa-miR-1-3p hsa-miR-101-3p hsa-miR-10a-3p hsa-miR-10a-5p hsa-miR-1185-1-3p hsa-miR-1185-2-3p hsa-miR-1233-5p hsa-miR-1245b-3p hsa-miR-1251-3p hsa-miR-1252-3p hsa-miR-125b-5p hsa-miR-1270 hsa-miR-1303 hsa-miR-144-3p hsa-miR-149-5p hsa-miR-151a-5p hsa-miR-151b hsa-miR-155-5p
hsa-miR-16-1-3p hsa-miR-16-5p hsa-miR-17-3p hsa-miR-17-5p hsa-miR-181b-5p hsa-miR-1827 hsa-miR-186-5p hsa-miR-190a-3p hsa-miR-1910-3p hsa-miR-192-5p hsa-miR-193a-5p hsa-miR-193b-3p hsa-miR-196b-5p hsa-miR-198 hsa-miR-19a-3p hsa-miR-19b-3p hsa-miR-203a-3p hsa-miR-20a-5p hsa-miR-2113 hsa-miR-2117 hsa-miR-216b-5p hsa-miR-222-3p hsa-miR-223-3p hsa-miR-24-3p hsa-miR-2467-3p
hsa-miR-2467-5p hsa-miR-2681-5p hsa-miR-26a-5p hsa-miR-27a-3p hsa-miR-27b-3p hsa-miR-30a-3p hsa-miR-30c-1-3p hsa-miR-30c-2-3p hsa-miR-30c-5p hsa-miR-30d-3p hsa-miR-30e-3p hsa-miR-31-3p hsa-miR-3133 hsa-miR-3144-3p hsa-miR-3150b-3p hsa-miR-3154 hsa-miR-3163 hsa-miR-3188 hsa-miR-320a-3p hsa-miR-320e hsa-miR-324-3p hsa-miR-324-5p hsa-miR-329-5p hsa-miR-34a-3p hsa-miR-34a-5p
hsa-miR-3611 hsa-miR-3612 hsa-miR-3613-3p hsa-miR-3662 hsa-miR-3668 hsa-miR-3674 hsa-miR-3678-3p hsa-miR-377-5p hsa-miR-3908 hsa-miR-3924 hsa-miR-3942-3p hsa-miR-3945 hsa-miR-3975 hsa-miR-410-3p hsa-miR-4257 hsa-miR-4265 hsa-miR-4277 hsa-miR-4296 hsa-miR-4307 hsa-miR-431-5p hsa-miR-4322 hsa-miR-4423-5p hsa-miR-4434 hsa-miR-4503 hsa-miR-4516
hsa-miR-4531 hsa-miR-4536-3p hsa-miR-4648 hsa-miR-4654 hsa-miR-4663 hsa-miR-4670-3p hsa-miR-4695-5p hsa-miR-4697-3p hsa-miR-4714-3p hsa-miR-4728-3p hsa-miR-4732-5p hsa-miR-4753-3p hsa-miR-4761-3p hsa-miR-4764-5p hsa-miR-4769-5p hsa-miR-4781-3p hsa-miR-4784 hsa-miR-4789-5p hsa-miR-483-5p hsa-miR-485-5p hsa-miR-490-3p hsa-miR-493-3p hsa-miR-495-3p hsa-miR-5007-3p hsa-miR-5009-3p
hsa-miR-501-5p hsa-miR-5010-3p hsa-miR-5011-5p hsa-miR-503-5p hsa-miR-5093 hsa-miR-5094 hsa-miR-5100 hsa-miR-513a-5p hsa-miR-517a-3p hsa-miR-517b-3p hsa-miR-517c-3p hsa-miR-526b-5p hsa-miR-532-5p hsa-miR-539-5p hsa-miR-548ae-3p hsa-miR-548aj-3p hsa-miR-548aq-3p hsa-miR-548av-3p hsa-miR-548c-3p hsa-miR-548g-3p hsa-miR-548x-3p hsa-miR-551b-5p hsa-miR-5680 hsa-miR-5683 hsa-miR-5688
hsa-miR-5689 hsa-miR-5692a hsa-miR-570-3p hsa-miR-5703 hsa-miR-577 hsa-miR-578 hsa-miR-582-5p hsa-miR-584-3p hsa-miR-597-3p hsa-miR-6086 hsa-miR-615-3p hsa-miR-619-3p hsa-miR-620 hsa-miR-642a-3p hsa-miR-642b-3p hsa-miR-650 hsa-miR-6501-5p hsa-miR-6505-3p hsa-miR-6511a-5p hsa-miR-655-5p hsa-miR-665 hsa-miR-671-5p hsa-miR-6716-5p hsa-miR-6730-3p hsa-miR-6731-5p
hsa-miR-6732-3p hsa-miR-6759-5p hsa-miR-6770-5p hsa-miR-6778-5p hsa-miR-6788-5p hsa-miR-6792-5p hsa-miR-6796-5p hsa-miR-6807-5p hsa-miR-6809-3p hsa-miR-6817-3p hsa-miR-6832-5p hsa-miR-6835-3p hsa-miR-6840-3p hsa-miR-6866-5p hsa-miR-6873-3p hsa-miR-6878-5p hsa-miR-6884-5p hsa-miR-7-1-3p hsa-miR-7-2-3p hsa-miR-7-5p hsa-miR-7110-3p hsa-miR-7159-3p hsa-miR-7160-5p hsa-miR-7162-3p hsa-miR-744-3p
hsa-miR-7850-5p hsa-miR-8065 hsa-miR-8077 hsa-miR-8085 hsa-miR-875-5p hsa-miR-877-3p hsa-miR-877-5p hsa-miR-888-3p hsa-miR-942-3p hsa-miR-98-3p
